# SKOR1 (SKI family transcriptional corepressor 1)

Organism: Homo sapiens
Source: ChEA3 tissue library, osteoblast
Content: genes co-expressed with the factor in samples of this tissue

Co-expressed genes (300):
MKX ZCCHC24 SLC27A3 TNS2 HR ZFP36L2 GLI3 FBXL7 THRA GAS1 CTDSP2 KAT8 LTBP4 PRRT2 PER1 ZFP36L1 GGTLC4P ELANE PLA2G6 ANGPTL2 MLLT6 SEMA3B LAMB2 SAP30L IGFBP4
MFAP4 ZFP36 GDPD5 RAB11FIP3 HDAC7 CRTC1 SEMA6C CD81 BCL6 CD302 C1S TCF7L2 CDC20P1 TMEM198B ACRBP TNFRSF1A MTSS2 LRRC75B C1R SLC35E2B SLIT3 ABCA8 MAP2K5 NUMBL YPEL3
NID1 PLXNB1 SGCE PRPF40B SLC9A9 PEX6 TNS3 PLCD3 DCN R3HDM2 PILRA JUNB FAXDC2 JMJD7-PLA2G4B ABCC5 EML3 GFOD3P FGF17 CLSTN3 RP11-106M3.2 GABARAPL1 CST3 FBLN5 CREBBP COQ8B
METTL25B PNPLA7 SLC2A9 ANKRD24 TNRC18 ZHX2 MROH6 SMPDL3A CROCC PCMTD2 PLAC9 CAPN3 CBX6 CEL IFITM2 ANTXR1 POM121L9P HEXD LRRC56 NUMA1 PCED1A SIRT3 SUSD6 MPPE1 ADAMTSL4
ABTB1 PODNL1 RP11-5A19.5 SLC38A4 CCDC102A FAM110B NPR2 SLC7A7 RNF44 STK36 MTHFR EPHX1 TMEM240 SELENBP1 CBX7 ZNF608 CNNM3 SGK2 NFIA IL11RA ZNF446 OBSL1 TMEM129 SIX5 NR1H3
ITPKC FMO4 MOB3C PIK3R1 SVEP1 FCGRT TRIM8 HSD17B1P1 IL1R1 PTK2B STAT3 NEK9 ADAM33 BOC NISCH TSPOAP1 ADHFE1 CTDSPL SSPOP CEBPD ARSA BTG2 SLC48A1 FYCO1 MTMR9LP
FBLN1 CSF1 SYNGAP1 MNT ODAD2 GBP2 SCNN1D MAN1C1 RP11-162P23.2 KAT2A LDB1 MYO15B SEMA4A ADGRA2 STOM DENND2B NAPRT LPIN3 PDE4A CSDC2 PNMA8B IFT140 CCR7 ZBTB16 PBXIP1
MTHFSD JUND GAA APOL3 GPR153 VILL ADAMTSL5 LITAF INSRR THRB WDTC1 MEGF8 ACSS1 PTPRA RSPO1 SPIDR PAN2 RBL2 ZFTRAF1 AVIL POM121L3P UCN PGS1 KLF15 ZNF865
PLA2G4B MAP3K12 SLC26A6 BDH2 CBLN3 PDK4 STAT6 AKT2 PLIN1 PPARGC1A CACNB2 GIGYF1 MAOA PHYKPL ABCD4 TMEM200B NIPAL2 PLD3 CH17-472G23.4 JDP2 HOXD11 STIM1 ZDHHC14 NATD1 CFD
TMEM80 MST1 PLEKHH3 COL16A1 CHKB-CPT1B C1RL BTBD2 WASH7P GTF2IRD1 FNDC3A P4HTM BTN3A1 TOB1 IL3RA RP11-446H18.1 WDR19 ELF1 RP11-958N24.1 TBKBP1 KIAA1614 LRRC24 CYBRD1 IFITM3 CAT NFATC4
DENND3 SLC12A9 MKRN1 MGP MAN2B1 ACBD4 PISD AZU1 GLUL GLIS2 BBC3 SLC25A27 CYP27A1 B3GALT4 DPT CNOT12 C15orf62 SSBP4 BCRP1 GALT TBC1D17 FOXO1 ARHGAP20 FAM229A CPT1B
CEP68 AC234582.2 PBX2 EDA2R ZER1 IRS2 PDGFD BMF FMOD ZNF517 RGCC OR13E1P HOXD10 LAMA2 ATXN7L2 MAU2 ZNF862 SLC8B1 TMEM79 EDNRB BICRA STAT5A ZNF503 TOB2 TUBGCP6
